Organism: Homo sapiens
Source: miEAA, GO Annotations indirect mature

microRNAs (2):
hsa-miR-221-3p, hsa-miR-31-5p

microRNA set: establishment of protein localization to peroxisome (GO:0072663)
